DCLK1
Homo sapiens, Harmonizome dataset KEA Substrates of Kinases

doublecortin-like kinase 1. This gene encodes a member of the protein kinase superfamily and the doublecortin family. The protein encoded by this gene contains two N-terminal doublecortin domains, which bind microtubules and regulate microtubule polymerization, a C-terminal serine/threonine protein kinase domain, which shows substantial homology to Ca2+/calmodulin-dependent protein kinase, and a serine/proline-rich domain in between the doublecortin and the protein kinase domains, which mediates multiple protein-protein interactions. The microtubule-polymerizing activity of the encoded protein is independent of its protein kinase activity. The encoded protein is involved in several different cellular processes, including neuronal migration, retrograde transport, neuronal apoptosis and neurogenesis. This gene is up-regulated by brain-derived neurotrophic factor and associated with memory and general cognitive abilities. Multiple transcript variants generated by two alternative promoter usage and alternative splicing have been reported, but the full-length nature and biological validity of some variants have not been defined. These variants encode different isoforms, which are differentially expressed and have different kinase activities.[provided by RefSeq, Sep 2010] (NCBI Entrez Gene Database, 9201)

Link: http://www.ncbi.nlm.nih.gov/gene/9201
Set type: kinase
Association: substrate-kinase associations from low-throughput or high-throughput phosphoproteomics data
Measurement: association by data aggregation

Genes (1):
DCLK1
